# TEC (tec protein tyrosine kinase)

Organism: Homo sapiens
Source: KEA3, ARCHS4.coexp library
Content: genes co-expressed with the kinase across public RNA-seq samples

Co-expressed genes (300):
ADGRE2, AFF1, AHR, AIF1, AK2, ANAPC1, ANGPT1, ANKRD27, ANKRD28, ANKRD33B, ARHGAP15, ARHGAP4, ARHGDIB, ARHGEF6, ASS1P1, ATP6V0A2, ATP8B4, BCL2, BLK, BMP2K, BST2, BTK, CAPN11, CARD8, CASP4,
CAT, CBFA2T3, CCDC175, CCDC69, CCDC97, CD22, CD226, CD244, CD300LF, CD33, CD34, CD37, CD40, CD48, CD53, CD70, CD74, CD80, CD84, CDK6, CERKL, CHD1L, CHST11, CIITA, CLEC17A,
CLECL1, CLIC2, CLINT1, CNST, CNTRL, CR1L, CREG1, CYTL1, DAPP1, DENND4A, DHX58, DIAPH1, DOCK11, DOCK2, DOCK8, DOK1, DOK3, DYTN, EAF2, EBI3, ELF1, ELF4, ELMO1, EMB, EMILIN2,
ENTPD1, ERAP1, ERG, ETV6, EXOC3L2, FAM117A, FAM30B, FAM30C, FCER2, FCRLA, FERMT3, FES, FLI1, FLT3, FNBP1, FUT4, FXYD5, GAPT, GATA1, GATA2, GCSAM, GCSAML, GFI1B, GMFG, GNA15,
GOLGA8J, GOLGA8N, GP1BA, GPR15, GPR55, GUCY1A1, HACD4, HCLS1, HDC, HDHD2, HEMGN, HHEX, HLA-DMA, HLA-DMB, HLA-DOA, HLA-DPA1, HLA-DPB1, HLA-DQB1, HLA-DRA, HLA-DRB1, HLA-DRB3, HOXA9, HPGDS, HSH2D, HTR1F,
ICAM4, IFIH1, IKZF2, IL4I1, INKA1, INPP5D, IQGAP2, IRAG2, IRAK3, IRF5, ITGA2B, ITGA4, JAK2, KCNN4, KIT, KLF6, KLHL6, KRTAP10-7, KRTAP12-3, LAIR1, LAPTM5, LAT2, LCP1, LCP2, LGALS9,
LIMS1, LMO2, LPXN, LRBA, LRRC70, LRRC75A, LY75, LYL1, LYN, MACROH2A1, MAN2A2, MAN2B1, MAP3K5, MAP3K8, MAP4K1, MAX, MBD2, MBNL1, MCL1, MCOLN2, MCTP1, MED13L, MFNG, MOB1A, MPL,
MPP1, MS4A2, MS4A3, MSN, MYB, MYO1G, MZB1, NBN, NBPF14, NCF4, NCKAP1L, NCOA4, NFE2, NFKB2, NFKBIZ, NIN, NMI, NPR3, NR3C1, NRROS, NUP210, P2RX1, PAN3, PARVB, PARVG,
PAX5, PDE7A, PIK3AP1, PIK3CG, PIK3R6, PLAC8, PLEK, PPTC7, PRKCB, PRSS57, PSTPIP2, PTBP3, PTK2B, PTPN6, PTPN7, RAB37, RAB44, RAB8A, RAC2, RASSF1, RCSD1, RFTN1, RIC1, RIN3, RIPK2,
RNASE2, RPL18A, RPL18AP3, RPL3, RPS6, RREB1, RSL1D1, RSRP1, RUNX1, RUNX2, SELP, SENP3-EIF4A1, SEPTIN6, SERPINB1, SERTAD2, SKAP2, SLAMF1, SLC12A6, SLC17A9, SLC18A2, SLC43A3, SLFN14, SMARCA2, SMIM3, SNAP23,
SOCS2, SPCS3, SPINK2, SPN, SRGN, ST8SIA6, STAG3L3, STAP1, STAT5A, STING1, STK26, SUSD1, SWAP70, SYK, TAF4B, TAL1, TALDO1, TARBP1, TBXAS1, TCHP, TESPA1, TET2, TFEC, TGFBRAP1, TMEM131L,
TMEM183AP1, TMEM225, TNFRSF13B, TNFRSF17, TNFRSF8, TNFSF9, TRAF1, TRPC2, TSPAN32, TSPAN33, TTC32, UBA7, UBE2J1, UBR5, UNC13D, USP12, USP15, VAMP8, VAV1, VAV3, WASF2, WDFY4, WIPF1, XK, ZNF451
